Relations of Homo sapiens FAM180B in curated interaction databases, through Pathway Commons

FAM180B interacts with CMTM2 (IntAct/BioGRID) [PMID 32296183].